# ZNF18 (zinc finger protein 18)

Organism: Homo sapiens
Source: ChEA3 tissue library, circulatory
Content: genes co-expressed with the factor in samples of this tissue

Co-expressed genes (300):
PTPMT1, LIPT2, SDHAF3, CHCHD6, CBX4, IRGM, MRPL40, TSTD3P, MRPL27, COMMD9, MRPL14, DEDD2, CHCHD5, MED30, ALKBH3, HAUS7, SMUG1, NPRL2, TRAPPC6A, RAMACL, MDP1, IFT43, ARPIN-AP3S2, TEX264, PYM1,
MRPS18A, STX8, SNAPIN, EXOSC7, TPRA1, TMEM35B, NMRAL1, SIRT7, RPS7P3, COA3, FAHD2CP, ZNF212, RNF181, MROH6, ROMO1, BLVRB, THOC6, SMIM26, PTRHD1, DNAI7, SAYSD1, C8orf76, MRPL21, NGDN, NDUFB4P11,
ALKBH4, VMO1, CHRNB1, AC005363.9, RPP25L, CFAP20, ISCA1P1, ATG101, UBE2V1P8, WI2-2334D6.1, C1orf52, SERTAD3, ABT1, RP6-43L17.1, KANSL2, OR7E10P, MRPL44, CIAO2B, EIF4A3P1, RP11-290L1.7, RP11-479A21.1, RP11-506B6.5, RP11-696F10.1, TUBBP11, USP9YP34,
ELOB, ATP5MGP5, IGLV2-28, IGFLR1, LGALS13, MRPL55, TTC9C, TFB2M, CHCHD2P6, NR2C2AP, KRABD4, TRMT112, FLYWCH2, ZP3, POLR2I, LAMTOR4, ZNF394, NDUFB10, POM121L3P, KRTCAP2, AURKC, AC008984.6, TCFL5, PHPT1, CCDC12,
RP4-810F7.1, TRIM80P, DNPH1, SHLD1, TIMM29, OR6C75, ALX3, ZFAND2B, OSER1, LL22NC03-24A12.9, RP4-635E18.9, RPP21, RAET1M, COMMD5, PCCB, UBB, BID, ATPAF2, RP11-804M7.2, TMEM81, POLR2H, LCMT1, AKIP1, RP1-152L7.9, PSMD4,
VMA22, NEK11, WDR54, ELL2P2, LSM7, RPLP1P11, RPL26L1, KCNE2, SYS1, AC103563.2, STARD10, CTD-3051L14.14, FTLP19, ELP6, CGRRF1, DUSP14, TM4SF19-DYNLT2B, MRPL36, IZUMO3, BSCL2, AKR1A1, TNNI2, FUCA1, CHIT1, DNAL4,
TRAPPC2L, TMEM14A, THAP3, ANG, NOL12, CNMD, MECR, CCDC51, NXT1, RNASE3, ZGPAT, SCNM1, FIBP, PSMB6, TGIF1, RP11-23B5.2, NDUFAF4P1, NF1P2, RP13-512J5.1, CCDC167, ATPSCKMT, MAD2L1BP, MYRFL, MRPS14, NDUFA5P5,
B9D1, USE1, AC009502.1, COX4I1, MRPL18, MTND6P11, CTD-2207L17.1, LAGE3, NHLH2, DHDH, NOSIP, SERF1B, C11orf98P1, RP3-365I19.2, IL20, SS18L2, DRC4, RP1-90J20.10, RP1-96H9.5, SEC63P2, RP11-361M10.4, BUD31, CTB-161J7.1, RP11-767C6.1, ZNF101P1,
CTD-2552B11.3, CTD-2396E7.7, XXBAC-BPG34I8.3, LSM3P5, POLR3GP2, NCR3, RP11-221H10.1, IBSP, EIF4A3, MTND1P5, ATL1, FLAD1, OR2AT1P, RP11-134L4.2, RP11-293F5.8, RP11-119J18.1, RP11-366I13.3, LYRM9, HMGB3P7, PEX16, RPL7P53, TRAV4, AUP1, ZSCAN32, PRELID2P1,
FAM170B, R3HCC1, ZSWIM2, CTBP2P1, DHRS7B, RPRM, RPL7P51, RP11-115N12.1, STK32C, RP3-486I3.4, AIRIM, SLC27A2, RP11-91J3.1, LLPAC-136A2.1, RP4-756H11.5, DAQB-143M3.10, OR13D1, RP11-440D17.6, FXYD4, RPL23AP93, RP11-561B11.1, IGHV1OR15-1, RP11-294C11.4, TYW2, CDPF1,
LSM1, BOLA3P3, ANAPC11, EFNA1, ZNF622, PLEKHA3P1, DHRS12, BNIP1, NSMCE1, RPLP1P6, RP11-32B5.1, MTCP1, TBCC, TBCB, MRPL53, UPK3A, RPS18P9, MRPL34, DCPS, AP000580.1, CTD-3148I10.9, NDUFB11, BLVRA, SPHAR, FUOM,
TMED1, IGHVII-74-1, GET1, SMKR1, CTD-2410N18.5, EGR4, SPAG6, CCS, B3GNTL1P1, ACOT4, TRAJ34, KIR3DL2, FAM182B, USF1P1, AP4M1, PDE6G, MAIP1, GPKOW, SDHB, AL139333.1, KRT8P12, SAMD15, TRADD, HOXC9, IP6K2
